# non-functioning pancreatic endocrine tumor

Organism: Homo sapiens
Source: Rat Genome Database disease ontology annotations
Evidence codes: HEP high-throughput expression pattern; IEP expression pattern

Genes annotated directly (3):
- ARID1A (AT-rich interaction domain 1A): exacerbates, HEP PMID:32282764
- CDK4 (cyclin dependent kinase 4): IEP PMID:29149451
- CDK6 (cyclin dependent kinase 6): IEP PMID:29149451

Identifier: DOID:7698
Synonyms: Non-functioning endocrine pancreatic tumors
Parent terms: is a pancreatic cancer; is a islet cell tumor
